# ZNF682 (zinc finger protein 682)

Organism: Homo sapiens
Source: ChEA3 tissue library, prostate
Content: genes co-expressed with the factor in samples of this tissue

Co-expressed genes (300):
ZNF595 PHF2P2 RMND5A GABRB3 HOOK1 UBE3A MCCC1 BDP1 BP-2171C21.6 VHL TTC21B ZNF107 DTWD2 GTPBP10 KDM6A EPM2AIP1 FRG1BP HACD3 CEP70 ANKEF1 ZDHHC23 ZNF138 CSAG1 CYP2C19 PDHX
PBRM1 USP24P1 DBT ZFP30 SESN3 HTR2C ZNF542P ZNF714 FRG1GP SLC30A9 SVIP KIF3A IFT88 RCN2 GTF2H2 GTF2H2C TSNAX ATP7A NEK4 KIF3B ATPAF1 ZNF100 EDA SEPTIN3 PTCD2
CYP2C18 TTC3P1 FAM218A PTGR2 MTND4P20 SMARCE1 ZNF433 AC006539.3 CSAG3 SRPK2 CYP2C9 FNBP1L USP46 ETFDH USP54 FANCF SS18L1 STAU2 RP11-341D18.2 ZNF260 PANX3 ZNF658B C17orf75 ZNF726 ZNF610
MIA3 GCFC2 PRKD1 DMXL2 STRBP HOGA1 PCDHB5 NALF2 GTF2A1 LIMCH1 NDUFS1 ZNF680 ATOSA SNX4 CCSAP APLP1 ACAT1 KIF5B THRAP3 MAGEA6 FRG1JP PLCB4 CLPX LYPD8 SSX2IP
KLHL8 NLGN4X C11orf71 AGGF1 SUCLG2 TTC8 CLYBL PPFIA2 TP53TG3 FAM199X MARCKSL1 ERI2 FRG1DP ALDH6A1 ZNF254 CCDC112 PHYH HDHD2 ZNF84 TCAIM MPHOSPH9 LYRM7 ZNF678 HOXC6 MYRIP
STEAP1 THAP5 ZNF627 TRIM24 ETFA FARP2 FECH NADK2 NUDT16 CSPG5 BLTP3B SNX18P23 PPP3CA CYFIP2 MAGEA3 MAGEA2B CLGN VCX PRKAA1 NCAM2 PRKAR2B APPL1 CFAP263 RP11-32B5.1 MAOA
SHTN1 TBL1XR1 FOLH1 EFL1P2 ZNF195 SAMD15 ST13 FAN1 ZNF92 SAXO6 AC136352.3 GPR63 LRRC58 RRM2B APOOL ITPRID2 IFT74 CHPT1 EPB41L4B MME OR8A1 DUX4L37 SNAPC3 IFT70A BP-2189O9.2
PRKACB XYLB TOP2B SERF1A SETD7 ZNF717 ZNF772 TRPM7 COX18 ATP6V1A SLC30A4 TSPYL1 SLC9A2 WDR88 RETREG1 KRABD2 CBX4 SYAP1 NVL ZNF654 ZNF664 BCOR TTLL6 TP53TG3F SLC43A2
SMIM10L1 SPIN3 STEAP2 NUCB2 NAP1L2 MICU1 FBXL17 ZFYVE16 ZNF738 ST3GAL1 GTF2H2B PMS2 ZNF253 PDHB ZNF320 SOCS7 ZNF736 IREB2 PLEKHB1 RPGRIP1L HERC2P4 MKRN9P UFL1 CFAP97 CLCC1
ZNF181 FOXA1 BX004987.1 THNSL1 HSD17B4 KIDINS220 TP53TG3B GGPS1 WDR3 MAGEA2 KLHL23 IGHV3-36 SPATA7 ZNF287 AL356585.1 AL356585.2 NDUFA5 ZNF582 AL354822.1 HNRNPA1P16 RP11-71B7.1 SEC23IP PABPC5 KIF21A ZNF148
CTC-359D24.3 LARS2 GRAMD1C CALML4 TMEM65 RAB6C SECISBP2L TRAM1L1 GRK1 RAB3A CPT2 ZNF625 PRR15L ZNF780B ZNF799 ELAPOR2 C5orf24 WASF3 RP11-498E11.2 MRPS14 TMEM63C CBX8 FITM2 CLCN3 CUL5
DDX6 BCKDHB MKRN3 ZIC2 XIAP RAB39B CPNE3 MAGEE1 BX255923.2 CDH12 CCDC47 RP11-1109M24.15 TIGD7 RP11-555K2.2 ZNF708 PACSIN1 VASH2 MTFMT ZNF518B TTC19 GPRASP2 MBLAC2 MAGEA10 RP11-496I2.5 ANKRD20A8P
